Organism: Homo sapiens
Source: Harmonizome dataset GO Cellular Component Annotations 2015
Set type: cellular component

Genes (119):
- ROR2 (ROR family WNT receptor 2)
- STAB2 (stabilin 2)
- CD163 (CD163 molecule)
- SCARB1 (scavenger receptor class B member 1)
- CORO1A (coronin 1A)
- RAB32 (RAB32, member RAS oncogene family)
- HLA-DPA1 (major histocompatibility complex, class II, DP alpha 1)
- ATP6V0C (ATPase H+ transporting V0 subunit c)
- RAB7B (RAB7B, member RAS oncogene family)
- RAB34 (RAB34, member RAS oncogene family)
- FCGR1BP (Fc gamma receptor Ib, pseudogene)
- DMBT1 (deleted in malignant brain tumors 1)
- ATP6V0A4 (ATPase H+ transporting V0 subunit a4)
- RAB38 (RAB38, member RAS oncogene family)
- ATP6V0E1 (ATPase H+ transporting V0 subunit e1)
- CD9 (CD9 molecule)
- SCARF1 (scavenger receptor class F member 1)
- RAB9A (RAB9A, member RAS oncogene family)
- ANXA3 (annexin A3)
- RILP (Rab interacting lysosomal protein)
- GRIA3 (glutamate ionotropic receptor AMPA type subunit 3)
- FZD5 (frizzled class receptor 5)
- HRG (histidine rich glycoprotein)
- PTCH1 (patched 1)
- UBA52 (ubiquitin A-52 residue ribosomal protein fusion product 1)
- RAB11A (RAB11A, member RAS oncogene family)
- MARCO (macrophage receptor with collagenous structure)
- AP2S1 (adaptor related protein complex 2 subunit sigma 1)
- CACNG8 (calcium voltage-gated channel auxiliary subunit gamma 8)
- CAMK2D (calcium/calmodulin dependent protein kinase II delta)
- ATP6V0E2 (ATPase H+ transporting V0 subunit e2)
- ATP6V0A2 (ATPase H+ transporting V0 subunit a2)
- CLTC (clathrin heavy chain)
- APOB (apolipoprotein B)
- RAB9B (RAB9B, member RAS oncogene family)
- RPS27A (ribosomal protein S27a)
- NOSTRIN (nitric oxide synthase trafficking)
- CLTA (clathrin light chain A)
- CYBA (cytochrome b-245 alpha chain)
- LDLR (low density lipoprotein receptor)
- RAB7A (RAB7A, member RAS oncogene family)
- CACNG4 (calcium voltage-gated channel auxiliary subunit gamma 4)
- ATP6V0D2 (ATPase H+ transporting V0 subunit d2)
- MDM2 (MDM2 proto-oncogene)
- HLA-DRB3 (major histocompatibility complex, class II, DR beta 3)
- RAB10 (RAB10, member RAS oncogene family)
- INPP5B (inositol polyphosphate-5-phosphatase B)
- TCIRG1 (T cell immune regulator 1, ATPase H+ transporting V0 subunit a3)
- HLA-DRB1 (major histocompatibility complex, class II, DR beta 1)
- TLR6 (toll like receptor 6)
- STAB1 (stabilin 1)
- HLA-DQB1 (major histocompatibility complex, class II, DQ beta 1)
- HLA-DPB1 (major histocompatibility complex, class II, DP beta 1)
- FCGR1A (Fc gamma receptor Ia)
- AP2A1 (adaptor related protein complex 2 subunit alpha 1)
- FZD4 (frizzled class receptor 4)
- WNT5A (Wnt family member 5A)
- TLR1 (toll like receptor 1)
- CACNG2 (calcium voltage-gated channel auxiliary subunit gamma 2)
- UBB (ubiquitin B)
- AP2B1 (adaptor related protein complex 2 subunit beta 1)
- UBC (ubiquitin C)
- COLEC12 (collectin subfamily member 12)
- RAB31 (RAB31, member RAS oncogene family)
- AP2A2 (adaptor related protein complex 2 subunit alpha 2)
- HBEGF (heparin binding EGF like growth factor)
- PICK1 (protein interacting with PRKCA 1)
- LRP1 (LDL receptor related protein 1)
- HLA-DRB4 (major histocompatibility complex, class II, DR beta 4)
- SH3GL2 (SH3 domain containing GRB2 like 2, endophilin A1)
- WASL (WASP like actin nucleation promoting factor)
- RAB14 (RAB14, member RAS oncogene family)
- GRIA2 (glutamate ionotropic receptor AMPA type subunit 2)
- OCRL (OCRL inositol polyphosphate-5-phosphatase)
- RAB22A (RAB22A, member RAS oncogene family)
- SLC11A1 (solute carrier family 11 member 1)
- CAV1 (caveolin 1)
- ATP6V0D1 (ATPase H+ transporting V0 subunit d1)
- HLA-DQA2 (major histocompatibility complex, class II, DQ alpha 2)
- RAB8B (RAB8B, member RAS oncogene family)
- NOS3 (nitric oxide synthase 3)
- CAMK2A (calcium/calmodulin dependent protein kinase II alpha)
- B2M (beta-2-microglobulin)
- AP2M1 (adaptor related protein complex 2 subunit mu 1)
- RAB39A (RAB39A, member RAS oncogene family)
- IRGM (immunity related GTPase M)
- HLA-DRA (major histocompatibility complex, class II, DR alpha)
- GRIA1 (glutamate ionotropic receptor AMPA type subunit 1)
- LAMP1 (lysosome associated membrane protein 1)
- VAMP7 (vesicle associated membrane protein 7)
- RAB23 (RAB23, member RAS oncogene family)
- LAMP2 (lysosome associated membrane protein 2)
- TYRP1 (tyrosinase related protein 1)
- CAMK2B (calcium/calmodulin dependent protein kinase II beta)
- RAB8A (RAB8A, member RAS oncogene family)
- RAB20 (RAB20, member RAS oncogene family)
- HLA-E (major histocompatibility complex, class I, E)
- GPR161 (G protein-coupled receptor 161)
- HLA-DRB5 (major histocompatibility complex, class II, DR beta 5)
- DLG4 (discs large MAGUK scaffold protein 4)
- RAB11B (RAB11B, member RAS oncogene family)
- CD36 (CD36 molecule (CD36 blood group))
- MSR1 (macrophage scavenger receptor 1)
- ATP6V0B (ATPase H+ transporting V0 subunit b)
- DNM2 (dynamin 2)
- FZD2 (frizzled class receptor 2)
- GRIA4 (glutamate ionotropic receptor AMPA type subunit 4)
- CAMK2G (calcium/calmodulin dependent protein kinase II gamma)
- HLA-F (major histocompatibility complex, class I, F)
- CD207 (CD207 molecule)
- SMO (smoothened, frizzled class receptor)
- ATP6V0A1 (ATPase H+ transporting V0 subunit a1)
- HLA-G (major histocompatibility complex, class I, G)
- RAB11FIP1 (RAB11 family interacting protein 1)
- CD74 (CD74 molecule)
- CACNG3 (calcium voltage-gated channel auxiliary subunit gamma 3)
- CYBB (cytochrome b-245 beta chain)
- HLA-DQB2 (major histocompatibility complex, class II, DQ beta 2)
- RAB43 (RAB43, member RAS oncogene family)

Gene set: endocytic vesicle membrane
The lipid bilayer surrounding an endocytic vesicle. (Gene Ontology, GO_0030666)
Link: http://amigo.geneontology.org/amigo/term/GO:0030666
